# negative regulation of B cell apoptotic process

Organism: Xenopus tropicalis
Source: Gene Ontology annotations
Aspect: biological process
Evidence codes: ISS sequence or structural similarity

Any process that stops, prevents, or reduces the frequency, rate, or extent of B cell apoptotic process.

Genes annotated directly (1):
- aurkb (aurora kinase B): acts upstream of or within, ISS

Identifier: GO:0002903
Synonyms: down regulation of B cell apoptosis; down-regulation of B cell apoptosis; downregulation of B cell apoptosis
Parent terms: is a regulation of B cell apoptotic process; is a negative regulation of lymphocyte apoptotic process
Regulates: negatively regulates B cell apoptotic process
